GAD Gene-Disease Associations
Organism: Homo sapiens
Source: Harmonizome
Gene-disease associations curated from genetic association studies

PPARD (diabetes, type 2; hypertension; metabolic syndrome; disease cluster belonging to disease group metabolic (Genetic Association Database))
KCNK2, SLC6A4 (antidepressant response; disease cluster belonging to disease group pharmacogenomic (Genetic Association Database))
SRD5A1, SRD5A2 (diabetes, type 2; sex hormones; disease cluster belonging to disease group metabolic (Genetic Association Database))
APOE (alzheimer disease; dementia; hypothyroidism; memory disorders; disease cluster belonging to disease group neurological (Genetic Association Database))
MMP1, MMP3 (urinary incontinence, stress; uterine prolapse; disease cluster belonging to disease group unknown (Genetic Association Database))
F2 (branch retinal vein occlusion; disease cluster belonging to disease group other (Genetic Association Database))
APOE, ESR1, IL6, LTA, MTHFR (arteriosclerosis; An artery disease that is characterized by a thickening and hardening of arterial walls in the arteries. (Human Disease Ontology, DOID_2349))
CCR5 (cryptosporidiosis; mycobacterium avium complex; pneumocystis carinii pneumonia; toxoplasmosis; disease cluster belonging to disease group infection (Genetic Association Database))
CXCL12 (hematopoietic progenitor cells, mobilization of; disease cluster belonging to disease group hematological (Genetic Association Database))
FAS, IL10 (adenocarcinoma; carcinoma, squamous cell; cervical intraepithelial neoplasia; cervical neoplasm; precancerous conditions; squamous cell carcinoma; uterine cervical neoplasms; disease cluster belonging to disease group cancer (Genetic Association Database))
CFTR (pancreatic diseases; pancreatic neoplasm; pancreatic neoplasms; pancreatitis; disease cluster belonging to disease group cancer (Genetic Association Database))
HLA-DRB1 (acute kidney injury; diffuse scleroderma; scleroderma, diffuse; scleroderma, systemic; systemic scleroderma; disease cluster belonging to disease group renal (Genetic Association Database))
RET (c-cell hyperplasia; disease cluster belonging to disease group other (Genetic Association Database))
VEGFA (diabetes mellitus, type 2; diabetic angiopathies; disease cluster belonging to disease group metabolic (Genetic Association Database))
NF1 (facies; neurofibromatosis 1; von recklinghausen disease; disease cluster belonging to disease group neurological (Genetic Association Database))
P2RY12 (adenosine diphosphate-induced platelet aggregation; disease cluster belonging to disease group normalvariation (Genetic Association Database))
ITGB3 (apoplexy; brain ischemia; cerebrovascular accident; stroke; disease cluster belonging to disease group unknown (Genetic Association Database))
GSTM1 (carcinoma, squamous cell; mouth neoplasms; tobacco use disorder; disease cluster belonging to disease group cancer (Genetic Association Database))
GSTM1, GSTP1, GSTT1, SERPINA3 (prostatic hyperplasia; prostatic neoplasms; disease cluster belonging to disease group cancer (Genetic Association Database))
BDKRB2 (cough, angiotensin-converting enzyme; inhibitor-related; disease cluster belonging to disease group other (Genetic Association Database))
GSTA1, GSTP1 (carcinoma, hepatocellular; lcc - liver cell carcinoma; lung neoplasms; neoplasm of lung; disease cluster belonging to disease group cancer (Genetic Association Database))
FGA (plasma fibrinogen levels in smokers and non-smokers; disease cluster belonging to disease group metabolic (Genetic Association Database))
ACE (pregnancy complications; weight gain; disease cluster belonging to disease group reproduction (Genetic Association Database))
ACE (failure of renoprotective therapy; disease cluster belonging to disease group other (Genetic Association Database))
SNCA (nerve degeneration; neurodegenerative diseases; disease cluster belonging to disease group neurological (Genetic Association Database))
SLC29A1 (hepatitis c; hepatitis c, chronic; hiv infections; [x]human immunodeficiency virus disease; disease cluster belonging to disease group infection (Genetic Association Database))
LEPR (bmi. fat mass. and leptin levels; disease cluster belonging to disease group metabolic (Genetic Association Database))
ADRB1 (heart failure; tachycardia, ventricular; disease cluster belonging to disease group cardiovascular (Genetic Association Database))
LIPE (decreased adipocyte lipolytic function; disease cluster belonging to disease group other (Genetic Association Database))
ICAM1 (adult respiratory distress syndrome; community-acquired infections; pneumonia; respiratory distress syndrome, adult; septic shock; shock, septic; disease cluster belonging to disease group unknown (Genetic Association Database))
